# SHORT syndrome ORPHA:3163

Organism: Homo sapiens
Source: Enrichr library Orphanet Augmented 2021
Set type: genes associated with a disease
Resource: http://www.orphadata.org/

Genes (101):
ABAT, ABCD2, AMY2B, ANKRD12, ARHGEF6, ARID4A, ATOSA, ATP8A1, ATXN1, BICRAL, BLTP1, BRD10, CARF, CCSER2, CLK1, CLK4, CNOT6L, CREBRF, CYLD, CYP4V2, DENND4A, DOP1A, ELMO1, EPC1, EPS15,
FBXW7, FGL2, FRY, FRYL, GIMAP5, GIMAP6, GPR155, GPRASP1, HECA, HERC1, HIPK3, HYCC2, INO80D, IPCEF1, ITSN2, JAK2, KAT2B, KLHDC1, KLHL24, KMT2C, KMT2E, LDLRAD4, LNPEP, LPAR6, LYST,
MARF1, MTMR10, MTSS1, MYCBP2, N4BP2L1, N4BP2L2, NCOA1, NCOA2, PAG1, PCMTD1, PHC3, PIK3CA, PIK3IP1, PIK3R1, PJA2, PLCL1, PLEKHM3, PNRC1, PPM1A, PPM1K, PRDM2, PTPRC, RBL2, RNF19A, RORA,
SATB1, SCAPER, SECISBP2L, SENP7, SLC9A9, SMARCA2, SNRK, SOS2, SYNE1, TAPT1, TET2, TMOD2, TMX4, USF3, VPS13C, WDR7, XAF1, YPEL2, ZBTB16, ZC3H6, ZMAT1, ZNF25, ZNF44, ZNF540, ZNF737,
ZNF91
